Organism: Homo sapiens
Source: miEAA, miRTarBase mature

microRNAs (1):
hsa-miR-335-5p

microRNA set: OR2J1
